medullary tubule
Mus musculus, Alliance of Genome Resources curated wild-type expression

Identifier: EMAPA:35557
Parent terms: part of renal medulla
Aspect: anatomical structure

Genes expressed here (26):
- Adamtsl5 (ADAMTS-like 5): (TS24, immunohistochemistry) PMID:23010571
- Aebp1 (AE binding protein 1): (TS21, immunohistochemistry) PMID:15749083
- Aff1 (AF4/FMR2 family, member 1): (TS28, RNA in situ) PMID:9365243
- Agt (angiotensinogen): (TS25, RNA in situ) PMID:9039002
- Ambp (alpha 1 microglobulin/bikunin precursor): (TS21, immunohistochemistry) PMID:12204273
- Angpt1 (angiopoietin 1): (TS26, RNA in situ) PMID:10446940
- Aqp1 (aquaporin 1): (TS28, immunohistochemistry) PMID:19367412
- Aqp2 (aquaporin 2): (TS28, RNA in situ) PMID:35037469
- Bcs1l (BCS1 homolog, ubiquinol-cytochrome c reductase complex chaperone): (TS21, immunohistochemistry) PMID:17049929
- Bmp7 (bone morphogenetic protein 7): (TS23, knock-in reporter) PMID:17943079
- Cep164 (centrosomal protein 164): (TS28, knock-in reporter) PMID:31990917
- Chrm3 (cholinergic receptor, muscarinic 3, cardiac): (TS21, immunohistochemistry) PMID:22077972
- Clu (clusterin): (TS26, RNA in situ) PMID:8354695
- Cux1 (cut-like homeobox 1): (TS27, RNA in situ) PMID:8840273
- Dixdc1 (DIX domain containing 1): (TS25, RNA in situ) PMID:16378754
- Ilk (integrin linked kinase): (TS25, immunohistochemistry) PMID:15831470
- Ostf1 (osteoclast stimulating factor 1): (TS28, knock-in reporter) PMID:28936620
- Pkd1 (polycystin 1, transient receptor potential channel interacting): (TS25, RNA in situ) PMID:10213389
- Plxnb1 (plexin B1): (TS25, knock-in reporter) PMID:18799546
- Psap (prosaposin): (TS28, RNA in situ) PMID:7992842
- Ptger1 (prostaglandin E receptor 1 (subtype EP1)): (TS28, RNA in situ) PMID:35037469
- Ptger3 (prostaglandin E receptor 3 (subtype EP3)): (TS28, RNA in situ) PMID:35037469
- Sall1 (spalt like transcription factor 1): (TS21, RNA in situ) PMID:11231076
- Slc12a1 (solute carrier family 12, member 1): (TS28, RNA in situ) PMID:35037469
- Sostdc1 (sclerostin domain containing 1): (TS23, knock-in reporter) PMID:17943079
- Sst (somatostatin): (TS24, immunohistochemistry) PMID:15496149; (TS28, immunohistochemistry) PMID:15496149
